# dependent

Organism: Homo sapiens
Source: Harmonizome dataset GeneRIF Biological Term Annotations
Set type: biological term
Association: gene-biological term associations from literature-supported statements describing functions of genes
Measurement: association by literature curation

Genes (1652):
ABCA1, ABCB1, ABCB11, ABCC2, ABCC3, ABCC8, ABCG1, ABL1, ABL2, ABO, ABRA, ACAP1, ACAT1, ACE, ACE2, ACHE, ACKR2, ACO1, ACP1, ACSS2, ACTA1, ACTL6A, ACTN2, ACVR2A, ACVRL1,
ACYP2, ADA, ADAM10, ADAM17, ADAM22, ADAMTS9, ADAR, ADCYAP1, ADH1B, ADH1C, ADIPOQ, ADIPOR2, ADM, ADORA1, ADORA2A, ADORA2B, ADRA2A, ADRB1, ADRB2, AGAP1, AGER, AGR2, AGT, AGTR1, AGTR2,
AHR, AIF1, AIM2, AKAP12, AKAP5, AKAP9, AKR1C3, AKT1, AKT3, ALCAM, ALDH1A1, ALDH1B1, ALDH2, ALDH7A1, ALG2, ALK, ALOX12, ALOX15, ALOX5, AMBP, AMER1, AMOT, ANGPT1, ANGPT2, ANTXR1,
ANTXR2, ANXA2, ANXA5, AOC3, AOX1, AP2M1, APAF1, APC, APCS, APEX1, APOB, APOBEC3F, APOBEC3G, APOC3, APOE, APOF, APOH, APP, AQP2, AQP3, AQP5, AR, ARAP3, AREG, ARF1,
ARF6, ARHGEF1, ARHGEF2, ARHGEF7, ARHGEF9, ARNT, ARR3, ARRB1, ARRB2, ASAP1, ASH2L, ATF2, ATM, ATN1, ATOH1, ATOX1, ATP2A1, ATP2A2, ATP2A3, ATP2B4, ATP6AP2, ATR, ATXN1, ATXN2, ATXN3,
AURKA, AVPR2, AXIN1, AXL, B4GALT1, BACE1, BACE2, BAD, BAIAP2, BAK1, BAX, BAZ1B, BBC3, BCAP31, BCL10, BCL2, BCL2A1, BCL2L1, BCL2L11, BCO1, BCR, BDKRB2, BDNF, BECN1, BHMT,
BIK, BIRC2, BIRC5, BMAL1, BMI1, BMP2, BMP4, BMPER, BRAF, BRAP, BRCA1, BRMS1, BSG, BTK, BTRC, C4BPA, C4BPB, C5, C6, C7, C8A, C8B, C8G, C9, CA9,
CAAP1, CABP1, CACNG2, CADM1, CALCRL, CALM1, CALR, CAMK1, CAMK2G, CAMKK2, CANX, CAPN10, CAPNS1, CARD10, CASK, CASP1, CASP3, CASP4, CASP7, CASP8, CASP8AP2, CASP9, CASR, CAST, CAT,
CAV1, CAV3, CAVIN1, CBX1, CBX3, CBX5, CCAR1, CCL11, CCL19, CCL2, CCL20, CCL21, CCL24, CCL5, CCL8, CCN2, CCN3, CCN4, CCNA1, CCNA2, CCNB1, CCNB2, CCND1, CCND2, CCNE1,
CCNG2, CCR1, CCR3, CCR5, CCR6, CCR7, CD14, CD177, CD1D, CD209, CD226, CD247, CD27, CD274, CD28, CD36, CD4, CD40, CD40LG, CD44, CD48, CD5, CD59, CD6, CD63,
CD69, CD81, CD83, CD86, CD8A, CD8B, CD9, CDC14A, CDC25A, CDC25B, CDC25C, CDC37, CDC42, CDC42BPA, CDC45, CDC7, CDH1, CDH2, CDH4, CDH5, CDK1, CDK2, CDK4, CDK5, CDK5RAP3,
CDK6, CDK8, CDK9, CDKN1A, CDKN1B, CDKN1C, CDKN2A, CDKN2B, CDX1, CDX2, CEBPA, CEBPE, CENPE, CENPM, CEP120, CERS6, CFH, CFLAR, CFTR, CHAT, CHCHD4, CHD4, CHEK1, CHEK2, CHEK2P2,
CHGA, CHI3L1, CHRM3, CIB1, CIITA, CIP2A, CLASP1, CLASP2, CLDN1, CLDN18, CLDN6, CLDN9, CLEC1B, CLEC4G, CLEC7A, CLIC1, CLIC4, CLINT1, CLOCK, CLTC, CNBP, CNKSR3, CNN3, CNR1, CNR2,
COL4A1, COMP, COMT, COPS5, CP, CPAP, CPEB1, CPLX1, CPT1A, CR2, CREB1, CRH, CRHR1, CRHR2, CRP, CRY1, CRYBA1, CRYBB1, CSF1, CSF2, CSF2RB, CSF3, CSK, CSNK1A1, CSNK2A1,
CSNK2A2, CSNK2B, CST3, CTBP1, CTCF, CTLA4, CTNNA3, CTNNB1, CTNND1, CTSB, CTSH, CTSL, CTSS, CTTN, CUL4A, CUL4B, CX3CL1, CX3CR1, CXCL1, CXCL10, CXCL12, CXCL16, CXCL8, CXCL9, CXCR1,
CXCR2, CXCR3, CXCR4, CXXC1, CYBB, CYCS, CYP17A1, CYP19A1, CYP1A2, CYP1B1, CYP26B1, CYP27A1, CYP27B1, CYP2C19, CYP2C9, CYP2D6, CYP2E1, CYP2R1, CYP3A5, CYP4F3, CYP7A1, DAB1, DAB2, DACT1, DAXX,
DAZAP2, DCC, DCTN1, DDIT3, DDIT4, DDX21, DDX39A, DEFB4A, DEK, DEPDC1B, DGKA, DHCR24, DHCR7, DHX9, DIABLO, DIAPH2, DIAPH3, DICER1, DISC1, DKK1, DLG1, DLL1, DLL4, DLX1, DLX3,
DMBT1, DNAJB9, DNAJC10, DNM1L, DNM2, DNMT1, DNMT3A, DNMT3B, DOT1L, DPF3, DPP4, DRD1, DRD2, DRD3, DRD4, DSG3, DTL, DUOX1, DUSP4, DYNLL1, E2F1, EDN1, EDNRA, EDNRB, EEF1A1,
EEF2, EFHD2, EFNA1, EGF, EGFR, EGLN1, EGLN3, EGR1, EIF2A, EIF2AK2, EIF4E, EIF4EBP1, EIF4G1, ELANE, ELAVL1, ELAVL4, ELMOD2, EMX2, ENG, ENPEP, ENPP1, EOMES, EP300, EPAS1, EPCAM,
EPHA2, EPHB4, EPO, EPOR, EPX, ERAP1, ERBB2, ERBB3, ERBB4, ERCC1, ERCC4, EREG, ESR1, ESR2, ESRRA, ESRRG, ESYT1, ESYT2, ESYT3, ETS2, ETV4, ETV6, EXO1, EXOC2, EXOSC9,
EZH2, EZR, F10, F12, F13A1, F2, F2R, F2RL1, F3, F7, F8, FADD, FAM107A, FAN1, FANCD2, FANCI, FAS, FASLG, FASN, FBH1, FBXW7, FCER1A, FCER2, FCGR1A, FCGR2A,
FCGR2B, FCGR3A, FCGRT, FEN1, FER, FERMT1, FEZF2, FGF1, FGF19, FGF2, FGF21, FGF23, FGFR1, FGL2, FHIT, FHL1, FLII, FLNA, FLRT1, FLT1, FLT3, FN1, FOS, FOSL1, FOXA1,
FOXE1, FOXL2, FOXO1, FOXP3, FPR2, FSHR, FST, FSTL3, FTH1, FTO, FURIN, FUS, FXN, FXYD1, FYN, FZD2, FZD5, GAB1, GAB2, GABARAPL2, GABPA, GABRA1, GABRA2, GADD45A, GADD45B,
GADD45G, GAK, GALT, GAS6, GAST, GATA1, GATA3, GC, GCG, GCLM, GCM1, GDF15, GDF9, GDNF, GGA1, GHR, GHRL, GHSR, GIPR, GJA1, GJB2, GKN2, GLI1, GLI3, GLP1R,
GLRA1, GMDS, GNA13, GNAI1, GNAI2, GNAQ, GNAS, GNB1, GNG2, GP1BA, GPHN, GPI, GPR39, GPR55, GPX2, GRB2, GRK2, GSK3B, GSN, GSTA1, GSTM1, GSTP1, GSTT1, GUCY2C, GYPB,
GZMB, H1-1, H1-2, H1-3, H1-5, H2AC20, H2AX, H2AZ1, H3-4, HACL1, HAMP, HAND1, HAS1, HAVCR1, HAX1, HBB, HBEGF, HCK, HCN2, HCRT, HDAC1, HDAC2, HDAC3, HDAC4, HDAC5,
HDAC6, HDC, HERC2, HES1, HFE, HGF, HHEX, HIF1A, HIPK2, HJV, HLA-B, HLA-C, HLA-DQB1, HLA-DRB1, HLA-E, HLA-F, HLA-G, HMGA1, HMGB1, HMGN1, HMGN2, HMOX1, HMOX2, HNF4A, HNRNPA1,
HOXA1, HOXA9, HOXB4, HP, HRAS, HRC, HRH1, HRH2, HSD11B2, HSD17B1, HSD17B2, HSP90AA1, HSP90AB1, HSPA1A, HSPA5, HSPA9, HSPB1, HSPD1, HTATSF1, HTR1A, HTR2A, HTR4, HTR7, HTT, IAPP,
ICAM1, ID1, IDH1, IDO1, IER3, IFI16, IFIT3, IFITM3, IFNA1, IFNAR2, IFNB1, IFNG, IFNL3, IGF1, IGF1R, IGF2, IGFBP1, IGFBP3, IGHE, IHH, IKBKB, IKBKE, IKZF3, IL10, IL10RA,
IL11, IL12A, IL12B, IL13, IL13RA2, IL15, IL17A, IL17RA, IL17RB, IL17RC, IL18, IL1A, IL1B, IL2, IL23A, IL23R, IL2RA, IL2RG, IL33, IL4, IL4R, IL6, IL6R, IL6ST, IL7,
IL9, ILK, INHBB, INO80, INPPL1, INS, INSL3, INSR, INTS6, IPCEF1, IQGAP1, IRAK1, IRAK4, IRF1, IRF3, IRF4, IRF5, IRF8, IRF9, IRGM, IRS1, IRS4, ISG15, ITCH, ITGA2,
ITGA2B, ITGA3, ITGA4, ITGA5, ITGA6, ITGA8, ITGA9, ITGAL, ITGAM, ITGAV, ITGAX, ITGB1, ITGB2, ITGB3, ITGB5, ITGB8, ITLN1, ITPR1, JAK1, JAK2, JARID2, JUN, JUNB, KAT2B, KAT5,
KAT7, KCNC4, KCND2, KCND3, KCNH2, KCNIP4, KCNK2, KCNK3, KCNN2, KCNN3, KCNN4, KCNQ1, KDM1A, KDM5B, KDM6B, KDR, KHDRBS1, KIF16B, KIF18A, KIR2DL4, KIR2DS4, KIR3DL1, KIRREL1, KISS1, KISS1R,
KIT, KITLG, KL, KLF9, KLK1, KLK10, KLK11, KLK3, KLRK1, KMT2A, KMT5A, KNG1, KPNB1, KRAS, KRT23, L1CAM, L3MBTL1, LAG3, LARP6, LATS1, LATS2, LAX1, LCE3B, LCE3C, LCK,
LCN2, LDLR, LDLRAP1, LEP, LEPR, LGALS1, LGALS3, LGALS7, LGALS8, LGALS9, LGR5, LHB, LHCGR, LIF, LIG1, LIG4, LIMK1, LIMS1, LIN28A, LIPE, LITAF, LMAN2, LMNB1, LMO4, LOX,
LPAR1, LPAR2, LPAR3, LPP, LRP2, LRRK2, LTBP1, LTBR, LYN, MAD2L1, MAD2L1BP, MAGED1, MALT1, MAP2, MAP2K1, MAP2K2, MAP2K3, MAP2K4, MAP2K5, MAP3K2, MAP3K7, MAP3K8, MAP4K1, MAPK1, MAPK14,
MAPK3, MAPK7, MAPK8, MAPK9, MAPKAP1, MAPT, MARCKS, MARCKSL1, MARK3, MAT2A, MATK, MAVS, MBD2, MBL2, MBTPS1, MC1R, MC4R, MCF2, MCL1, MCOLN1, MDC1, MDK, MDM2, MECOM, MED13,
MEF2A, MEF2B, MEF2C, MEOX2, MEP1B, MET, MFN1, MGMT, MICA, MICB, MIER1, MIF, MIR122, MIR137, MIR146A, MIR155, MIR182, MIR191, MIR203A, MIR21, MIR221, MIR223, MIRLET7A1, MIRLET7B, MITF,
MLC1, MLH1, MLLT10, MLPH, MMP1, MMP13, MMP14, MMP2, MMP26, MMP3, MMP9, MPDZ, MPO, MRE11, MRTFA, MS4A1, MS4A12, MS4A2, MSH2, MSH6, MSLN, MSN, MT-CO2, MT-ND2, MTA1,
MTFP1, MTHFD2, MTM1, MTOR, MUC1, MUC16, MUC17, MUC5AC, MVP, MYB, MYBL2, MYC, MYCN, MYD88, MYL2, MYL9, MYLK, MYO1C, MYO5B, MYOCD, NAMPT, NANOG, NBL1, NBN, NCAM1,
NCF2, NCK1, NCK2, NCKIPSD, NCOR1, NCOR2, NCR1, NCR3, NCR3LG1, NCS1, NDC80, NDRG2, NEDD4, NEDD9, NEK2, NEK8, NES, NEU1, NEUROD1, NEWENTRY, NF1, NF2, NFATC1, NFE2L2, NFIL3,
NFKB1, NFKBIA, NFKBIB, NFKBIL1, NFYA, NGLY1, NHEJ1, NIPBL, NLRP3, NLRP6, NMB, NMBR, NME1, NMRAL1, NOD1, NOD2, NOS1, NOS2, NOS3, NOTCH1, NOX1, NOX4, NOXA1, NPC1, NPC2,
NPM1, NPPB, NQO1, NR1H3, NR1H4, NR2C2, NR3C1, NR3C2, NR4A1, NR5A1, NR5A2, NRG1, NSDHL, NSMAF, NSMCE2, NTN1, NTRK1, NTSR1, NUAK2, NUCLEOLIN, NUP214, OGFR, OLFM4, OLIG2, OLR1,
OPRD1, OPRL1, OPRM1, ORC2, OXTR, P2RX7, P2RY2, PACSIN1, PACSIN2, PAK1, PAK6, PALB2, PALLD, PARD3B, PARD6A, PARK7, PARP1, PARVA, PAX3, PAX5, PBOV1, PCBP2, PCGF2, PCNA, PCSK9,
PDCD10, PDCD1LG2, PDCD4, PDGFB, PDGFD, PDGFRA, PDGFRB, PDIA3, PDPK1, PDPN, PEPD, PER1, PER2, PF4, PFKFB3, PFKFB4, PFN1, PGF, PGR, PGRMC1, PHB1, PHGDH, PHYHD1, PI3, PI4K2B,
PIAS1, PIAS4, PICK1, PIK3C2A, PIK3CA, PIK3CB, PIK3CD, PIK3CG, PIM1, PIM2, PINK1, PKD1, PKD2, PLA2G4A, PLA2G6, PLCB3, PLCG1, PLCZ1, PLD1, PLEC, PLEK2, PLG, PLIN1, PLK1, PLK2,
PLK4, PLN, PLOD3, PLP1, PLSCR1, PMEL, PML, PODXL, POGLUT1, POLB, POLI, POLL, POMC, PON1, POU1F1, POU2F1, POU5F1, PPARA, PPARD, PPARG, PPARGC1A, PPBP, PPBPP1, PPP1CA, PPP1CC,
PPP1R12A, PPP1R1B, PPP2CA, PPY, PRAME, PRDX3, PRF1, PRICKLE1, PRKAB1, PRKACA, PRKAR1A, PRKAR2A, PRKCA, PRKCB, PRKCD, PRKCE, PRKCH, PRKCQ, PRKCZ, PRKD1, PRKDC, PRKG1, PRKG2, PRKN, PRMT1,
PRMT5, PRNP, PROC, PROCR, PROK1, PROM1, PRSS1, PRTN3, PSEN1, PSIP1, PSMB7, PSMD4, PSORS1C1, PSTPIP1, PTAFR, PTBP1, PTEN, PTGDR2, PTGER3, PTGES, PTGIR, PTGS2, PTHLH, PTK2, PTP4A3,
PTPA, PTPN1, PTPN11, PTPN22, PTPN6, PTPRA, PTPRN, PTPRZ1, PTTG1, PURA, PXN, PYCARD, PYY, RAB11A, RAB21, RAB27A, RAB5A, RABGEF1, RAC1, RAC2, RACK1, RAD23B, RAF1, RALA, RALB,
RALBP1, RAMP2, RANBP1, RAPGEF3, RARA, RARB, RARRES1, RASA1, RB1, RBBP8, RBP4, RBPJ, RCHY1, RCOR1, RDX, RECQL5, RELA, RELB, RELN, REN, REST, RETN, RFC1, RGCC, RGL2,
RGS14, RHO, RHOA, RHOBTB2, RHOD, RHOG, RIC8A, RICTOR, RIGI, RIOX2, RIPK1, RIPK2, RIPK3, RLN1, RN7SK, RNASE3, RNF168, RNF20, RNF8, RNLS, ROCK1, ROCK2, ROR2, RORC, RPA1,
RPL19, RPS6KA1, RPS6KA3, RRAS, RS1, RUNX1, RUNX2, RXFP1, RXRA, RYBP, RYR2, S100A10, S100A4, S100A8, S100A9, S100B, S100P, S1PR1, S1PR2, S1PR3, SAA1, SAMHD1, SARS1, SASS6, SATB1,
SBDS, SCARB1, SCN5A, SDC1, SDC2, SDC4, SELE, SELENOH, SELENOW, SELP, SELPLG, SEMA3A, SENP3, SEPTIN4, SERPINA1, SERPINA10, SERPINA12, SERPIND1, SERPINE1, SERPINF1, SERPINI1, SETD2, SETD7, SETX, SFTPA1,
SFTPC, SGK1, SGK3, SGPL1, SGTA, SH2D1B, SH3GLB1, SH3KBP1, SH3PXD2B, SHBG, SHH, SHISA5, SIN3A, SIRT1, SIRT2, SIRT3, SIRT4, SIRT6, SKP2, SLAMF6, SLC16A1, SLC16A2, SLC16A4, SLC16A7, SLC17A4,
SLC22A4, SLC23A2, SLC25A4, SLC29A1, SLC29A3, SLC2A12, SLC2A4, SLC30A8, SLC3A2, SLC40A1, SLC4A1, SLC51A, SLC51B, SLC5A5, SLC5A6, SLC5A7, SLC6A2, SLC6A3, SLC6A4, SLC6A5, SLC6A8, SLC8A1, SLC9A1, SLC9A3, SMAD1,
SMAD2, SMAD3, SMAD4, SMAD5, SMAD7, SMAD9, SMARCA4, SMN1, SMPD1, SMURF2, SMYD2, SNAI1, SNAI2, SNAP23, SNCA, SNRPB, SNX9, SOCS1, SOCS2, SOD1, SOD2, SORT1, SOX2, SOX9, SP1,
SP3, SPARC, SPDEF, SPHK1, SPI1, SPICE1, SPINK1, SPP1, SQSTM1, SRC, SREBF1, SREBF2, SRF, SRSF1, SRY, SST, ST14, STAT1, STAT2, STAT3, STAT5A, STAT5B, STAT6, STATH, STIM1,
STK24, STK26, STK33, STK38, STMN1, STON2, STRA6, STX12, SUFU, SULT1A1, SUMO1, SUN1, SUPT16H, SUPT5H, SUV39H1, SYK, TAC1, TACR1, TAL1, TAPBP, TARDBP, TAS1R2, TAX1BP3, TBC1D10A, TBK1,
TBL1X, TBL1XR1, TBX21, TBX3, TBXA2R, TCF7L2, TCL1B, TEAD1, TEC, TEK, TENM1, TERT, TF, TFAM, TFAP2C, TFF1, TFF2, TFF3, TFPI2, TFRC, TGFA, TGFB1, TGFB2, TGFBI, TGFBR1,
TGFBR2, TGFBR3, TGM2, TH, THBD, THBS1, THRA, THRB, TICAM1, TIMP1, TIMP2, TLE1, TLL1, TLR1, TLR10, TLR2, TLR3, TLR4, TLR6, TLR7, TLR8, TLR9, TLX1, TMBIM6, TMEM114,
TMEM235, TNF, TNFAIP3, TNFRSF10A, TNFRSF10B, TNFRSF10C, TNFRSF10D, TNFRSF11B, TNFRSF12A, TNFRSF1B, TNFRSF21, TNFRSF4, TNFRSF9, TNFSF10, TNFSF11, TNFSF12, TNFSF13B, TNFSF15, TNKS, TNKS2, TNN, TNNI3, TNPO1, TNPO2, TOP1,
TOP2A, TP53, TP53BP1, TP53INP1, TP63, TP73, TPH2, TPM1, TPO, TPPP, TPR, TPT1, TRA, TRA2B, TRAF2, TRAF3, TRAF6, TREML1, TREX1, TRIM22, TRIM24, TRIM33, TRIO, TRPC1, TRPM2,
TRPV1, TRPV6, TSC1, TSC2, TSHR, TSLP, TSPY1, TUBB3, TWIST1, TXN, TXNRD1, UBASH3B, UBC, UBE2N, UBE2R2, UBE3A, UBE4A, UBXN1, UCA1, UCP3, UGT1A10, UGT8, UHRF1, ULBP1, ULBP2,
ULBP3, UNC13D, UNC5C, UNG, USF1, USF2, VAMP7, VAV1, VCAM1, VCL, VDAC1, VDR, VEGFA, VHL, VIM, VIP, VKORC1, VRK1, VRK2, VTI1A, VTN, VWF, WAS, WASL, WBP1L,
WNT4, WNT5A, WRN, XBP1, XCL1, XDH, XIAP, XPO1, XRCC1, XRCC3, XRCC4, XRCC5, XRCC6, XRCC6P2, YAP1, YWHAE, YWHAQ, YWHAZ, ZC3H7B, ZEB1, ZFP36, ZNF160, ZNF366, ZP3, ZP4,
ZW10, ZWINT
